Organism: Rattus norvegicus
Source: PANTHER Pathway, Enrichment Map gene sets
Note: members projected from human orthologs

Genes (20):
Adcy2, Adcy7, Gnal, Gnb1, Gnb2, Gnb3, Gnb4, Gnb5, Gng10, Gng12, Gng3, Gng5, Gng7, Gng8, Gngt2, Prkaca, Prkacb, Prkar2a, Prkar2b, Prkx

Pathway: Histamine H2 receptor mediated signaling pathway
Identifier: P04386
